Organism: Rattus norvegicus
Source: Gene Ontology annotations
Aspect: biological process
Evidence codes: IEP expression pattern

Genes annotated directly (3):
- Chuk (component of inhibitor of nuclear factor kappa B kinase complex): involved in, IEP PMID:17543437
- Cyp17a1 (cytochrome P450, family 17, subfamily a, polypeptide 1): involved in, IEP PMID:21046364
- Lipc (lipase C, hepatic type): involved in, IEP PMID:11427199

Further genes annotated to more specific terms (1):
- Lepr (leptin receptor)

GO term: response to acetate
Any process that results in a change in state or activity of a cell or an organism (in terms of movement, secretion, enzyme production, gene expression, etc.) as a result of an acetate stimulus.
Identifier: GO:0010034
Parent terms: is a response to oxygen-containing compound
Child terms with annotated genes: cellular response to acetate (1)
